endosome membrane
Sus scrofa, Gene Ontology annotations

The lipid bilayer surrounding an endosome.

Identifier: GO:0010008
Synonyms: endosomal membrane
Parent terms: is a cytoplasmic vesicle membrane; is a bounding membrane of organelle; part of endosome
Child terms with annotated genes: ESCRT I complex (11); ESCRT II complex (3); ESCRT III complex (7); cytoplasmic side of endosome membrane (5); extrinsic component of endosome membrane (2); early endosome membrane (131); late endosome membrane (119); Vps55/Vps68 complex (3); endolysosome membrane (6); recycling endosome membrane (75); postsynaptic endosome membrane (3); presynaptic endosome membrane (1)
Aspect: cellular component
Evidence codes: EXP inferred from experiment; IBA biological aspect of ancestor; IEA electronic annotation; ISS sequence or structural similarity

Genes annotated directly (6):
- ITM2B (integral membrane protein 2B): located in, IEA; ISS
- WDR44 (WD repeat domain 44): is active in, IBA; IEA
- DIO3 (iodothyronine deiodinase 3): located in, IEA; ISS
- UBA1 (ubiquitin like modifier activating enzyme 1): colocalizes with, IEA
- CLCN5 (chloride voltage-gated channel 5): is active in, IBA | located in, EXP PMID:10978325; IEA
- HTR4 (5-hydroxytryptamine receptor 4): located in, IEA; ISS

Genes annotated directly: is active in, IBA | located in, IEA (18):
- TPCN1 (two pore segment channel 1)
- ACAP1 (ArfGAP with coiled-coil, ankyrin repeat and PH domains 1)
- VPS13A (vacuolar protein sorting 13 homolog A)
- AP3D1 (adaptor related protein complex 3 subunit delta 1)
- APPL2 (adaptor protein, phosphotyrosine interacting with PH domain and leucine zipper 2)
- RAB23 (RAB23, member RAS oncogene family)
- TBC1D5 (TBC1 domain family member 5)
- VAC14 (VAC14 component of PIKFYVE complex)
- SNX1 (sorting nexin 1)
- ABHD17A (abhydrolase domain containing 17A, depalmitoylase)
- PLEKHM2 (pleckstrin homology and RUN domain containing M2)
- SLC11A1 (solute carrier family 11 member 1)
- TMEM108 (transmembrane protein 108)
- RAB15 (RAB15, member RAS oncogene family)
- DNAJC13 (DnaJ heat shock protein family (Hsp40) member C13)
- ANKFY1 (ankyrin repeat and FYVE domain containing 1)
- ACAP2 (ArfGAP with coiled-coil, ankyrin repeat and PH domains 2)
- ACAP3 (ArfGAP with coiled-coil, ankyrin repeat and PH domains 3)

Genes annotated directly: is active in, IBA (6):
CLCN3, VPS13D, SNX2, SLC66A2, VPS13C, ABHD17C

Genes annotated directly: located in, IEA (108):
RET, TLR3, TMEM175, WIPI1, CD63, ABCB6, CD1E, LAMP2, PIKFYVE, DTNBP1, SLC48A1, CLCN6, CD1D, TMEM165, VPS16, MARCHF2, ZDHHC1, ABCA2, RHOBTB1, VPS25, STEAP3, SORT1, NTRK2, CD1B, SCYL2,
TFRC, RAB10, TYRP1, ERBB2, SLC30A2, RNF167, CHMP4C, TMEM150B, ATP6AP2, DCSTAMP, NCF4, GPR62, MRC1, STEAP4, SLC15A3, PI4K2A, SNX17, TPCN2, MITD1, STEAP2, TAB2, SPPL2B, MYO1B, VPS45, VPS4A,
RAB8A, CLCN4, CD68, VTA1, EHD4, SNX16, CHMP4A, VPS28, SPHK1, EGFR, GRB14, RNF13, PSEN2, VPS29, FURIN, LEPROT, USP8, GPR135, EHD3, VPS35, TMEM151A, WDR91, MCOLN1, VPS41, FZD7,
MCOLN2, ABCG4, CC2D1B, CHMP6, IGF2R, EHD2, SLC6A4, A0A5G2QYT7, SNF8, MICAL1, SNX13, MCOLN3, SLC9B2, OCA2, VPS53, BECN1, ARHGAP26, VPS37B, RAB8B, CTSD, RHOBTB2, FCGRT, GPR61, ARHGAP10, TMEM45B,
GNPNAT1, CHMP4B, ABCC5, SLC46A1, VPS4B, SLC15A4, LAMP5, AQP4

Genes annotated directly: is active in, IEA (4):
DCTN1 RILP SLC26A9 TLR4

Genes annotated directly: located in, ISS; IEA (7):
AMN, ARF6, CD1.1, PLIN3, RAB11A, RAB5A, STEAP1

Further genes annotated to more specific terms (225):
RAB11FIP3, TMEM59, BOK, GGA3, ABCA5, SYNDIG1, SNX20, UEVLD, SCAMP1, SLC9A6, LOC100152536, GPNMB, PLA2G4E, LAMTOR3, RAP2A, KCNH1, VPS37A, TMEM63B, RAP2C, VPS18, RAB14, MICALL1, SPAAR, EHD1, ABCA7,
CLVS1, KCNK6, ATP11B, RAB39A, DAGLA, DIAPH3, GPR65, SNX7, RAB7A, MARCHF1, CHMP5, HGS, PMEPA1, VPS37C, AP5M1, GGA1, SORL1, RAB11B, VAMP8, MKLN1, P15980, MVB12B, LOC106505329, ELAPOR1, STING1,
NSG1, RAB27A, RAB12, APP, ZFYVE9, P15981, OCRL, UBAP1, TSPAN15, MTMR2, SNX8, SNX21, SCAMP4, SPPL2A, MAPKAP1, SLC11A2, PSEN1, ARL8B, PLPP2, PLEKHF2, PMEL, RAB4B, NEU3, ABHD6, CLIP3,
RAP2B, SORCS2, RAB44, SLC31A2, DOP1B, TECPR1, SLC9A5, TMEM9B, VAMP4, TMEM106B, LAMP1, DYSF, NOTCH1, LOC100522401, RAB11FIP2, STAM2, ATP13A2, VPS37D, SNX30, EEA1, INPP5B, TMEM184A, ATP13A4, TMEM50B, SNX18,
CHMP1A, PPP1R1B, UBXN6, ABCB11, VPS36, ARL8A, B2M, RAB11FIP4, ANP32E, MON2, SNX19, RAB5C, SLA-DMB, SLC26A7, WASHC1, SLC31A1, ZFYVE16, P15983, MMGT1, TMEM63A, ZFYVE28, SCAMP5, SNX10, EPHA4, NAPEPLD,
STX11, LAPTM4B, SLA-DQB1, SLC39A4, NTRK1, OSBPL11, SLC38A9, SNX4, EPHA8, CFTR, RAB11FIP5, SYT5, LDLRAD4, TLR9, OR51E2, SLC39A14, PIP4P2, CYB561A3, SCAMP3, STAM, ANXA6, SLC35D3, ANXA1, SLC1A1, CLN3,
RAB4A, NDRG1, LAMTOR2, RAB13, GGA2, RUFY1, ATG9A, LOC110255845, CHMP2A, SNX27, SLA-DMA, MARCHF3, LOC100518860, SH3GL1, PDLIM4, NPC1, ENTREP1, VPS33B, PLD1, RAB27B, VTI1B, CHMP2B, STX7, MARCHF8, STX12,
TMEM50A, PI4K2B, VOPP1, LAMP3, CDC50A, PACSIN2, STOML1, ATP13A5, LOC102167784, TMEM207, PLD3, ZDHHC2, VPS11, PML, CLVS2, ATP9A, MYOF, ATP10B, PIP4P1, A0A8W4FLU3, CD274, SLC9A3, ABHD17B, MR1, MVB12A,
SLC9A9, PPP1R21, EPHB1, RMC1, CDIP1, BAIAP3, INPP4A, SLC36A2, HLA-DOB, SLC9A7, ATP11C, TASL, LEPROTL1, RAB21, SNX6, LAMTOR1, TMEM163, RAB17, ZFYVE27, SCAMP2, GRIPAP1, ATP13A3, UBAP1L, LAPTM4A, SLC30A3
